COL18A1 (Homo sapiens): relations recorded in MSigDB transcription factor motif sets

COL18A1 has its expression controlled by EBF2; HNF1A; LEF1; MAZ; MYOD1; TCF3; TCF4.